Relations of Homo sapiens KARS1 in curated interaction databases, through Pathway Commons

KARS1 interacts with AARS2 (BioGRID) [PMID 34079125]; AATK (IntAct/BioGRID) [PMID 35384245]; ABCE1 (BioGRID) [PMID 25659154]; ACE2 (BioGRID) [PMID 34709727, 36057605]; ACLY (BioGRID) [PMID 35831314]; ACOT7 (BioGRID) [PMID 35008187]; AIFM1 (BioGRID) [PMID 35831314]; AIMP1 (IntAct/BioGRID/HPRD) [PMID 12729910, 17443684, 22863883, 22939629, 26344197, 28514442 and 2 more]; AIMP2 (BIND/IntAct/DIP/BioGRID/HPRD) [PMID 9878398, 12729910, 12819782, 15479637, 16189514, 19584093 and 17 more]; ALDH16A1 (BioGRID) [PMID 31536960]; ANKMY2 (BioGRID) [PMID 35831314]; AP1B1 (BioGRID) [PMID 35831314]; APEH (BioGRID) [PMID 22863883]; AR (BioGRID) [PMID 28611094]; ARMC5 (BioGRID) [PMID 35687106]; ATG13 (BioGRID) [PMID 35271311]; ATP6V1A (BioGRID) [PMID 35831314]; ATXN3 (BioGRID) [PMID 30455355]; AURKAIP1 (IntAct/BioGRID) [PMID 29568061]; AXL (IntAct/BioGRID) [PMID 35384245]; BAP1 (BioGRID) [PMID 35446349]; BCL6 (BioGRID) [PMID 35008187]; BET1 (IntAct/BioGRID) [PMID 29568061]; BIRC3 (BioGRID) [PMID 30948266]; BRCA1 (BioGRID) [PMID 26831064].
KARS1 interacts with BRD4 (BioGRID) [PMID 32416067]; BSG (BioGRID) [PMID 34709727]; C1orf131 (BioGRID) [PMID 26472760]; CAND1 (BioGRID) [PMID 22863883]; CAP1 (BioGRID) [PMID 35831314]; CAPZB (BioGRID) [PMID 35271311]; CARS1 (BioGRID) [PMID 22863883]; CASP3 (BIND) [PMID 16179924]; CASP6 (BIND) [PMID 16179924]; CASP8 (BIND) [PMID 16179924]; CCNF (BioGRID) [PMID 36114006]; CCT6A (BioGRID) [PMID 35831314]; CCT8 (BioGRID) [PMID 22939629, 35831314]; CD274 (BioGRID) [PMID 32941674]; CD37 (IntAct) [PMID 22624718]; CDC42 (BioGRID) [PMID 31478661]; CDC73 (BioGRID) [PMID 27462432]; CELF1 (IntAct) [PMID 31413325]; CFTR (IntAct) [PMID 31324722, 36012204]; CHMP4C (BioGRID) [PMID 31586073]; CIAPIN1 (BioGRID) [PMID 26344197]; CLEC4D (BioGRID) [PMID 34709727]; CLEC4E (BioGRID) [PMID 34709727]; CNBP (BioGRID) [PMID 35831314]; COMTD1 (BioGRID) [PMID 33961781].
KARS1 interacts with COPS5 (IntAct/BioGRID) [PMID 21145461]; CORO1B (BioGRID) [PMID 31536960]; CORO1C (BioGRID) [PMID 31536960]; COX14 (IntAct/BioGRID) [PMID 29568061]; COX4I1 (IntAct/BioGRID) [PMID 29568061]; CSDE1 (BioGRID) [PMID 35831314]; CTNNA1 (BioGRID) [PMID 35831314]; CTSB (BioGRID) [PMID 34709727]; CTSD (BIND) [PMID 16179924]; CTSL (BioGRID) [PMID 34709727]; CTSS (BioGRID) [PMID 34709727]; CUL1 (IntAct/BioGRID) [PMID 21145461]; CUL2 (BioGRID) [PMID 35831314]; CUL3 (BioGRID) [PMID 35563538]; CUL4A (BioGRID) [PMID 32235678]; CUL4B (BioGRID) [PMID 35831314]; CYLD (BioGRID) [PMID 27591049]; DARS1 (IntAct/BioGRID/HPRD) [PMID 11829477, 12729910, 22939629, 26344197, 28514442, 33961781 and 1 more]; DARS2 (BioGRID) [PMID 9878398, 26344197]; DDRGK1 (BioGRID) [PMID 32807901]; DHX15 (BioGRID) [PMID 35831314]; DLAT (BioGRID) [PMID 31536960]; DPP4 (BioGRID) [PMID 34709727]; DPYSL2 (BioGRID) [PMID 35831314]; DUX4 (BioGRID) [PMID 26816005].
KARS1 interacts with DYSF (IntAct/BioGRID) [PMID 23414517]; E2F4 (BioGRID) [PMID 35253629]; EEF1A1 (BioGRID) [PMID 35831314]; EEF1D (HPRD) [PMID 11829477]; EEF1E1 (IntAct/BioGRID/HPRD) [PMID 12729910, 22939629, 26344197, 28514442, 33961781, 35831314]; EEF1G (IntAct/BioGRID/HPRD) [PMID 16169070]; EFTUD2 (BioGRID) [PMID 28515276]; EMC1 (BioGRID) [PMID 27342126]; EMC2 (BioGRID) [PMID 27342126]; EMC8 (BioGRID) [PMID 35271311]; EMC9 (BioGRID) [PMID 35271311]; EPHA1 (IntAct/BioGRID) [PMID 35384245]; EPRS1 (IntAct/DIP/BioGRID/HPRD) [PMID 12729910, 21220307, 22386318, 22751010, 22939629, 26344197 and 4 more]; ESR1 (BioGRID) [PMID 20348541]; ESR2 (BioGRID) [PMID 29509190]; EZR (IntAct/BioGRID) [PMID 29568061]; FAF1 (BioGRID) [PMID 28443643]; FASN (BioGRID) [PMID 35831314]; FBP1 (BioGRID) [PMID 32041737]; FBXO6 (BioGRID) [PMID 22268729]; FBXW7 (BioGRID) [PMID 33658012]; FGFR1 (IntAct/BioGRID) [PMID 35384245]; FGFR3 (IntAct/BioGRID) [PMID 35384245]; FLNA (BioGRID) [PMID 35831314]; FLNB (BioGRID) [PMID 35831314].
KARS1 interacts with FLNC (BioGRID) [PMID 35831314]; FLT1 (IntAct/BioGRID) [PMID 35384245]; FLT3 (IntAct/BioGRID) [PMID 35384245]; FLT4 (IntAct/BioGRID) [PMID 35384245]; FN1 (IntAct/BioGRID) [PMID 19738201]; FOXK1 (BioGRID) [PMID 35831314]; FRS3 (IntAct/HPRD) [PMID 16169070]; FURIN (BioGRID) [PMID 34709727]; GABARAPL1 (IntAct) [PMID 20562859]; GABARAPL2 (IntAct) [PMID 20562859]; GAPDH (IntAct/BioGRID) [PMID 21900206]; GARS1 (BioGRID/HPRD) [PMID 11829477, 35831314]; GEMIN4 (HPRD) [PMID 12869526]; GPX1 (BioGRID) [PMID 22863883]; GTPBP1 (BioGRID) [PMID 29395067]; H4C1 (BioGRID) [PMID 30804502]; H4C11 (BioGRID) [PMID 30804502]; H4C12 (BioGRID) [PMID 30804502]; H4C13 (BioGRID) [PMID 30804502]; H4C14 (BioGRID) [PMID 30804502]; H4C15 (BioGRID) [PMID 30804502]; H4C16 (BioGRID) [PMID 30804502]; H4C2 (BioGRID) [PMID 30804502]; H4C3 (BioGRID) [PMID 30804502]; H4C4 (BioGRID) [PMID 30804502].
KARS1 interacts with H4C5 (BioGRID) [PMID 30804502]; H4C6 (BioGRID) [PMID 30804502]; H4C8 (BioGRID) [PMID 30804502]; H4C9 (BioGRID) [PMID 30804502]; HACD3 (BioGRID) [PMID 31536960]; HARS1 (BioGRID) [PMID 35831314]; HDAC6 (BioGRID) [PMID 35676659]; HDLBP (BioGRID) [PMID 36244648]; HEXIM1 (BioGRID) [PMID 29845934]; HMGCS1 (BioGRID) [PMID 22939629]; HNF4A (BIND) [PMID 14988562]; HNRNPL (BioGRID) [PMID 35831314]; HSD17B10 (IntAct/BioGRID) [PMID 29128334]; HSD17B4 (BioGRID) [PMID 31536960]; HSPA1A (BioGRID) [PMID 32687490, 35831314]; HSPA1B (BioGRID) [PMID 32687490, 35831314]; HSPA4 (BioGRID) [PMID 22863883]; HSPA5 (BioGRID) [PMID 35831314]; HSPA7 (BioGRID) [PMID 32687490, 35831314]; HSPA8 (BioGRID) [PMID 32687490]; HSPA9 (BioGRID) [PMID 35831314]; IARS1 (IntAct/BioGRID/HPRD) [PMID 12729910, 22939629, 26344197, 28514442, 33961781, 35831314]; IFI16 (BioGRID) [PMID 31665637]; IFITM1 (BioGRID) [PMID 34709727]; IFITM3 (BioGRID) [PMID 34709727].
KARS1 interacts with IKBKE (IntAct) [PMID 17353931]; ILF3 (BioGRID) [PMID 31536960]; IPO7 (BioGRID) [PMID 22863883]; ITFG1 (BioGRID) [PMID 25437307]; JMJD6 (BioGRID) [PMID 22863883]; JUN (IntAct) [PMID 25609649]; KDM6B (BioGRID) [PMID 30224337]; KIF14 (BioGRID) [PMID 31586073]; KRT17 (BioGRID) [PMID 29859926]; LAMB1 (IntAct) [PMID 24983501]; LARS1 (IntAct/BioGRID/HPRD) [PMID 12729910, 22939629, 26344197, 28514442, 33961781, 35831314]; LINC01554 (BioGRID) [PMID 30809309]; LMBR1L (BioGRID) [PMID 31073040]; LMTK2 (IntAct/BioGRID) [PMID 35384245]; LMTK3 (IntAct/BioGRID) [PMID 35384245]; LOXL2 (BioGRID) [PMID 31409639]; LRPPRC (BioGRID) [PMID 31536960]; LRRC59 (BioGRID) [PMID 31536960]; LRRFIP2 (IntAct/BioGRID) [PMID 28514442, 33961781]; LRRK2 (IntAct) [PMID 31046837]; LTK (IntAct/BioGRID) [PMID 35384245]; MAB21L2 (IntAct/BioGRID) [PMID 30833792]; MAP1B (BioGRID) [PMID 35777956]; MAP4 (BioGRID) [PMID 35831314]; MAPK1 (BioGRID) [PMID 22751010].
KARS1 interacts with MARS1 (IntAct/BioGRID/HPRD) [PMID 12729910, 22939629, 26344197, 28514442, 33961781, 35831314]; MAT2A (BioGRID) [PMID 35831314]; MCM2 (BioGRID) [PMID 25963833]; MDM2 (BioGRID) [PMID 24147044]; MED23 (IntAct/BioGRID) [PMID 25281560]; MED4 (IntAct/BioGRID) [PMID 25281560]; MERTK (IntAct/BioGRID) [PMID 35384245]; MIR1-1 (BioGRID) [PMID 28431233]; MIR1-2 (BioGRID) [PMID 28431233]; MIR106A (BioGRID) [PMID 28431233]; MIR106B (BioGRID) [PMID 28431233]; MIR107 (BioGRID) [PMID 28431233]; MIR10B (BioGRID) [PMID 28431233]; MIR122 (BioGRID) [PMID 28431233]; MIR128-1 (BioGRID) [PMID 28431233]; MIR128-2 (BioGRID) [PMID 28431233]; MIR138-1 (BioGRID) [PMID 28431233]; MIR138-2 (BioGRID) [PMID 28431233]; MIR140 (BioGRID) [PMID 28431233]; MIR141 (BioGRID) [PMID 28431233]; MIR143 (BioGRID) [PMID 28431233]; MIR145 (BioGRID) [PMID 28431233]; MIR155 (BioGRID) [PMID 28431233]; MIR15A (BioGRID) [PMID 28431233]; MIR15B (BioGRID) [PMID 28431233].
KARS1 interacts with MIR16-2 (BioGRID) [PMID 28431233]; MIR18B (BioGRID) [PMID 28431233]; MIR199A1 (BioGRID) [PMID 28431233]; MIR19A (BioGRID) [PMID 28431233]; MIR19B1 (BioGRID) [PMID 28431233]; MIR19B2 (BioGRID) [PMID 28431233]; MIR200A (BioGRID) [PMID 28431233]; MIR200B (BioGRID) [PMID 28431233]; MIR200C (BioGRID) [PMID 28431233]; MIR205 (BioGRID) [PMID 28431233]; MIR206 (BioGRID) [PMID 28431233]; MIR20A (BioGRID) [PMID 28431233]; MIR20B (BioGRID) [PMID 28431233]; MIR21 (BioGRID) [PMID 28431233]; MIR214 (BioGRID) [PMID 28431233]; MIR221 (BioGRID) [PMID 28431233]; MIR25 (BioGRID) [PMID 28431233]; MIR29A (BioGRID) [PMID 28431233]; MIR29B1 (BioGRID) [PMID 28431233]; MIR29C (BioGRID) [PMID 28431233]; MIR31 (BioGRID) [PMID 28431233]; MIR34A (BioGRID) [PMID 28431233]; MIR34B (BioGRID) [PMID 28431233]; MIR34C (BioGRID) [PMID 28431233]; MIR363 (BioGRID) [PMID 28431233].
KARS1 interacts with MIR429 (BioGRID) [PMID 28431233]; MIR451A (BioGRID) [PMID 28431233]; MIR7-2 (BioGRID) [PMID 28431233]; MIR7-3 (BioGRID) [PMID 28431233]; MIR9-1 (BioGRID) [PMID 28431233]; MIR9-3 (BioGRID) [PMID 28431233]; MIR92A1 (BioGRID) [PMID 28431233]; MIR92A2 (BioGRID) [PMID 28431233]; MIR93 (BioGRID) [PMID 28431233]; MIRLET7A1 (BioGRID) [PMID 28431233]; MIRLET7A2 (BioGRID) [PMID 28431233]; MIRLET7A3 (BioGRID) [PMID 28431233]; MIRLET7B (BioGRID) [PMID 28431233]; MIRLET7C (BioGRID) [PMID 28431233]; MIRLET7D (BioGRID) [PMID 28431233]; MIRLET7E (BioGRID) [PMID 28431233]; MIRLET7F1 (BioGRID) [PMID 28431233]; MIRLET7F2 (BioGRID) [PMID 28431233]; MIRLET7G (BioGRID) [PMID 28431233]; MIRLET7I (BioGRID) [PMID 28431233]; MKRN1 (BioGRID) [PMID 32460013]; MOB3C (BioGRID) [PMID 37536630]; MOSPD2 (IntAct) [PMID 29858488]; MRPL58 (IntAct/BioGRID) [PMID 20186120]; MRPS18B (BioGRID) [PMID 22939629].
KARS1 interacts with MSH3 (BioGRID) [PMID 26344197]; MST1R (IntAct/BioGRID) [PMID 35384245]; MYC (IntAct/BioGRID) [PMID 21150319, 29467282, 35013218, 36424410]; NAA40 (BioGRID) [PMID 33916271]; NAP1L4 (BioGRID) [PMID 22863883]; NARS1 (BioGRID) [PMID 22939629]; NCAPH (BioGRID) [PMID 35271311]; NEDD8 (IntAct) [PMID 18274552]; NFX1 (BioGRID) [PMID 31059266]; NMI (IntAct) [PMID 16214168]; NR2C2 (BioGRID) [PMID 30463901]; NR3C1 (BioGRID) [PMID 28611094]; NRP1 (BioGRID) [PMID 34709727]; NTRK1 (BioGRID) [PMID 25921289]; NUDC (BioGRID) [PMID 22863883, 35831314]; OFD1 (IntAct/BioGRID) [PMID 27173435]; OGT (BioGRID) [PMID 32994395]; OTUB1 (IntAct/BioGRID) [PMID 26752685]; OVOL2 (BioGRID) [PMID 35896951]; PABPC1 (BioGRID) [PMID 35831314]; PAFAH1B1 (IntAct/BioGRID/HPRD) [PMID 16169070]; PDHA1 (BioGRID) [PMID 34079125]; PDHX (BioGRID) [PMID 31536960]; PDK1 (IntAct/BioGRID) [PMID 29568061]; PDLIM5 (BioGRID) [PMID 35831314].
KARS1 interacts with PDZD8 (BioGRID) [PMID 35271311]; PHB1 (BioGRID) [PMID 27025967]; PIH1D1 (BioGRID) [PMID 28515276]; PIK3R3 (IntAct/BioGRID) [PMID 21900206]; PINK1 (BioGRID) [PMID 31300519]; PIP4K2C (BioGRID) [PMID 24981860]; PKN2 (IntAct/BioGRID) [PMID 26496610]; PLEKHA4 (BioGRID) [PMID 31091453]; PLEKHF2 (BioGRID) [PMID 35831314]; PLGRKT (IntAct/BioGRID) [PMID 29568061]; PLOD2 (BioGRID) [PMID 35831314]; POLR1D (BioGRID) [PMID 35271311]; PPM1B (IntAct/BioGRID) [PMID 27880917]; PPME1 (BioGRID) [PMID 26499835]; PRDX3 (BioGRID) [PMID 35831314]; PRKAR1A (BioGRID) [PMID 35831314]; PRKN (BioGRID) [PMID 35256949, 35509820]; PRMT1 (BioGRID) [PMID 34728620]; PRPF19 (BioGRID) [PMID 35831314]; PRPF8 (BioGRID) [PMID 28515276]; PSMA3 (BioGRID) [PMID 22079093]; PSMA7 (BioGRID) [PMID 35831314]; PSMB1 (BioGRID) [PMID 35831314]; PSMB5 (BioGRID) [PMID 35831314]; PSMB6 (BioGRID) [PMID 35831314].
KARS1 interacts with PSMD10 (BioGRID) [PMID 35831314]; PSMD13 (BioGRID) [PMID 35831314]; PSME1 (BioGRID) [PMID 35831314]; PSPC1 (BioGRID) [PMID 35271311]; PTPN11 (IntAct) [PMID 35384245]; QARS1 (IntAct/BioGRID/HPRD) [PMID 12729910, 22939629, 26344197, 28514442, 33961781, 35831314]; RAB11A (IntAct/BioGRID) [PMID 29568061]; RAB27A (IntAct/BioGRID) [PMID 30833792]; RAB5A (IntAct/BioGRID) [PMID 29568061]; RAB9A (IntAct/BioGRID) [PMID 29568061]; RAD18 (BioGRID) [PMID 27377895]; RAF1 (BioGRID) [PMID 36244648]; RANBP1 (BioGRID) [PMID 35831314]; RANBP6 (BioGRID) [PMID 22863883]; RARS1 (IntAct/BioGRID/HPRD) [PMID 12729910, 22939629, 26344197, 28514442, 33961781, 35831314]; RECQL4 (BioGRID) [PMID 29229926]; RNF113A (BioGRID) [PMID 35819319]; RNF123 (BioGRID) [PMID 29676528]; RNF181 (BioGRID) [PMID 29511261]; RPL17 (BioGRID) [PMID 22863883]; RPL19 (BioGRID) [PMID 22863883]; RPL21 (BioGRID) [PMID 22863883]; RPL36 (BioGRID) [PMID 22863883]; RPS16 (BioGRID) [PMID 35271311]; RPS21 (BioGRID) [PMID 24981860].
KARS1 interacts with RPSA (IntAct/DIP/BioGRID) [PMID 22751010, 24212136, 24983501]; S100A2 (BioGRID) [PMID 35831314]; SAMD9 (BioGRID) [PMID 26344197]; SCPEP1 (BioGRID) [PMID 35831314]; SDCBP (BioGRID) [PMID 33961781]; SDCCAG8 (IntAct/BioGRID) [PMID 27224062, 28514442, 33961781]; SFXN1 (IntAct/BioGRID) [PMID 29568061]; SH3RF2 (BioGRID) [PMID 24130170]; SIRT7 (BioGRID) [PMID 22586326]; SLC25A6 (IntAct/BioGRID/HPRD) [PMID 16169070]; SMARCB1 (IntAct) [PMID 30108113]; SNX8 (BioGRID) [PMID 26344197]; SOD1 (IntAct/HPRD) [PMID 18715867, 32814053]; SOX2 (BioGRID) [PMID 34732716]; SPOUT1 (BioGRID) [PMID 24981860]; SPTAN1 (BioGRID) [PMID 17607528]; SRC (IntAct/BioGRID) [PMID 31980649]; SSB (BioGRID) [PMID 22863883, 35831314]; STAT1 (BioGRID) [PMID 22863883]; STAU1 (BioGRID) [PMID 30948266]; STIP1 (BioGRID) [PMID 33239621]; STK38L (IntAct) [PMID 30108113]; SUMO2 (BioGRID) [PMID 32786267]; SYNCRIP (DIP) [PMID 21220307]; SYNJ2BP (BioGRID) [PMID 33961781].
KARS1 interacts with TAGLN (IntAct) [PMID 32774160]; TANK (IntAct) [PMID 14743216]; TARS3 (IntAct/BioGRID) [PMID 28514442, 33961781]; TFRC (BioGRID) [PMID 34709727]; TGOLN2 (IntAct/BioGRID) [PMID 29568061]; TIPARP (BioGRID) [PMID 35439318]; TMPRSS11B (BioGRID) [PMID 34709727]; TMPRSS2 (BioGRID) [PMID 34709727]; TNIP2 (BioGRID) [PMID 27609421]; TOMM22 (IntAct/BioGRID) [PMID 29568061]; TOP3B (BioGRID) [PMID 34709727]; TRIM28 (BioGRID) [PMID 29955894]; TRIM50 (BioGRID) [PMID 28431233]; TRIM67 (BioGRID) [PMID 36215168]; TRMT1 (BioGRID) [PMID 22939629]; TXLNA (BioGRID) [PMID 22939629]; UBA1 (BioGRID) [PMID 22939629]; UBE2S (BioGRID) [PMID 22939629]; UFL1 (BioGRID) [PMID 32807901]; USP10 (BioGRID) [PMID 32382008]; VAT1 (BioGRID) [PMID 35831314]; VBP1 (BioGRID) [PMID 22939629]; VCP (BioGRID) [PMID 35562734]; VIM (IntAct/BioGRID) [PMID 21900206]; VIRMA (BioGRID) [PMID 29507755].
KARS1 interacts with VPS33A (BioGRID) [PMID 29778605]; WDR5 (BioGRID) [PMID 33022573]; WWP2 (BioGRID) [PMID 31048545]; XPNPEP1 (BioGRID) [PMID 26344197]; XRCC5 (BioGRID) [PMID 35831314]; ZC3H18 (BioGRID) [PMID 29298432]; ZNF598 (BioGRID) [PMID 28685749]; ZRANB1 (BioGRID) [PMID 35944360].
KARS1 is in a complex with AIMP1 (IntAct/CORUM) [PMID 14681455, 16169847, 19131329, 32644155]; AIMP2 (IntAct/CORUM) [PMID 14681455, 16169847, 19131329, 32644155]; DARS1 (IntAct/CORUM) [PMID 14681455, 16169847, 19131329, 32644155]; EEF1E1 (IntAct/CORUM) [PMID 14681455, 16169847, 19131329, 32644155]; EPRS1 (IntAct/CORUM) [PMID 14681455, 16169847, 19131329, 32644155]; IARS1 (IntAct/CORUM) [PMID 14681455, 16169847, 19131329, 32644155]; LARS1 (IntAct/CORUM) [PMID 14681455, 16169847, 19131329, 32644155]; MARS1 (IntAct/CORUM) [PMID 14681455, 16169847, 19131329, 32644155]; QARS1 (IntAct/CORUM) [PMID 14681455, 16169847, 19131329, 32644155]; RARS1 (IntAct/CORUM) [PMID 14681455, 16169847, 19131329, 32644155].